Phenotype: normal catalytic activity
Species: Schizosaccharomyces pombe
Database: PomBase single-locus phenotype annotations
Description: A molecular function phenotype in which the observed rate and other catalytic properties of a specified catalytic activity are normal (i.e. indistinguishable from wild type).
Identifier: FYPO:0000660
Parent terms: is a catalytic activity phenotype; is a normal molecular function
Child terms with annotated genes: normal peptidase activity (2); normal peptide-N4-(N-acetyl-beta-glucosaminyl)asparagine amidase activity (1); normal DNA-1,N6-ethenoadenine N-glycosylase activity (1); normal DNA-7-methylguanine glycosylase activity (1); normal fatty acid synthase activity (1); normal glutathione gamma-glutamylcysteinyltransferase activity (1); normal glycerol dehydrogenase activity (2); normal glutamate-ammonia ligase activity (1); normal glutamate dehydrogenase (NAD+) activity (2); normal glucosyltransferase activity (2); normal alpha-glucosidase activity (1); normal palmitoyl-CoA ligase activity (1); normal oleoyl-CoA ligase activity (1); normal alpha,alpha-trehalase activity (8); normal GTPase activity (2); normal protein phosphatase activity (5); normal tRNA methyltransferase activity (3); normal adenylyl cyclase activity (1); normal DNA topoisomerase II activity (2); normal 1,3-beta-D-glucan synthase activity (4); normal peptide-serine-N-acetyltransferase activity (1); normal protein kinase activity (50); normal acid phosphatase activity (13); normal superoxide dismutase activity (1); normal RNA pyrophosphohydrolase activity (1); normal m7G(5')pppN diphosphatase activity (1); normal succinate dehydrogenase activity (1); normal cytochrome-c oxidase activity (1); normal 5' deoxyribonuclease (pyrimidine dimer) activity (2); normal primary amine oxidase activity (4); normal glutathione disulfide oxidoreductase activity (1); normal sulfite reductase activity (1); normal pyridoxamine-phosphate oxidase activity (1); normal pyridoxal kinase activity (1); normal ATPase activity (6); normal phosphatase activity (2); normal DNA-directed DNA polymerase activity (1); normal protein farnesyltransferase activity (1); normal Rab geranylgeranyltransferase activity (1); normal farnesyltranstransferase activity (1); normal DNA/DNA annealing activity (1); normal poly(U) polymerase activity (1); normal 8-oxo-7,8-dihydroguanine DNA N-glycosylase activity (1); normal glutamate synthase (NADH) activity (1); normal glutamate dehydrogenase (NADP+) activity (2); normal diphosphoinositol-pentakisphosphate kinase activity (1); normal invertase activity during glucose starvation (2); normal poly(A)-specific ribonuclease activity (1); normal 5'-deoxyribose-5-phosphate lyase activity (1); normal glucan endo-1,3-beta-glucanase activity (1); normal histone methyltransferase activity (H3-K9 specific) activity (1); normal 3'-5' RNA helicase activity (1); normal alkaline phosphatase activity (3); normal mannosyltransferase activity (1); normal peptide alpha-N-acetyltransferase activity (1); normal inositol hexakisphosphate kinase activity (1); normal polyphosphatase activity (1)

Genes whose perturbation gives this phenotype (1):
- trz1 (3' tRNA-processing endonuclease tRNAse Z L2 Trz1): trz1-deltaN38 (partial_amino_acid_deletion, Not assayed or wild type, Enzyme assay data) PMID:21208191

Further genes annotated to more specific terms (136):
agl1, aps1, asp1, atf1, atg101, atg11, atg13, atg17, bdf1, bdf2, bgs2, bgs4, cao1, ccc2, ccs1, cdc15, cdc16, cdc18, cdc2, cdc25, cdc27, cdc7, cdk9, cdr1, cds1,
cid1, cis4, cki1, cki2, clp1, clr4, cox17, cpc2, crb2, csm1, cut12, cut7, cwg2, cyr1, dak2, dcp2, din1, dis2, dis3, duf89, duf8901, fas2, fps1, gad8, gde1,
gdh1, gdh2, gln1, gpp74, grx2, gsk3, hsk1, hst4, krp1, lcf2, mag1, mcs4, mdn1, mei3, mrc1, mre11, mto1, myh1, naa15, naa30, nda3, ngl1, ntp1, nuc1, pabp,
pap1, pck1, pck2, pcs2, pct1, pdb1, pfh1, pgr1, pho4, pho7, pka1, plo1, plr1, plt1, pol4, pom1, ppa1, ppk9, prp16, pyp1, pyp2, rad13, rad17, rad24, rad3,
rad51, rad9, rae1, rgp1, rhb1, ric1, rlc1, rpb1, rqh1, ryh1, sck1, scr1, sec5, sep1, sfp1, sfr1, sid2, siw14, skb1, sod2, spg1, spx2, sty1, swi3, sxa2,
top2, tor1, tps1, tup11, var1, vtc2, vtc4, wis1, wos2, zhf1, zrg17
